Organism: Saccharomyces cerevisiae S288C
Source: Gene Ontology annotations
Aspect: molecular function
Evidence codes: IEA electronic annotation

Genes annotated directly: enables, IEA (7):
CIT1, CIT2, CIT3, LEU4, LEU9, LYS20, LYS21

Further genes annotated to more specific terms (3):
DAL7, ERG13, MLS1

GO term: acyltransferase activity, acyl groups converted into alkyl on transfer
Catalysis of the transfer of an acyl group from one compound (donor) to another (acceptor), with the acyl group being converted into alkyl on transfer.
Identifier: GO:0046912
Synonyms: acyltransferase, acyl groups converted into alkyl on transfer; transferase activity, transferring acyl groups, acyl groups converted into alkyl on transfer
Parent terms: is a acyltransferase activity
Child terms with annotated genes: 2-isopropylmalate synthase activity (2); homocitrate synthase activity (2); hydroxymethylglutaryl-CoA synthase activity (1); malate synthase activity (2); citrate synthase activity (3); 2-methylcitrate synthase activity (1)
